GO term: cytoskeleton-dependent cytokinesis
Species: Dictyostelium discoideum
Database: Gene Ontology annotations
Description: A cytokinesis that involves the function of a set of proteins that are part of the microfilament or microtubule cytoskeleton.
Identifier: GO:0061640
Parent terms: is a cytokinesis
Child terms with annotated genes: mitotic cytokinesis (144); assembly of actomyosin apparatus involved in cytokinesis (9); cleavage furrow formation (4); cleavage furrow ingression (3); contractile ring contraction (3); actomyosin contractile ring organization (11)
Aspect: biological process
Evidence codes: IBA biological aspect of ancestor; IEA electronic annotation

Genes annotated directly (1):
- dynC (hypothetical protein): involved in, IEA; IBA

Further genes annotated to more specific terms (146):
abiA, act1, act10, act11, act12, act13, act14, act15, act16, act19, act2, act20, act21, act4, act5, act6, act7, act8, act9, ak1, ap1b1, arfA, calA, cap, cenB,
chcA, clc, cln3, cluA, corA, cpnA, cryS, ctxA, ctxB, DAip1, DDB_G0267588, DDB_G0272192, DDB_G0274805, DDB_G0275495, DDB_G0276689, DDB_G0278793, DDB_G0279649, DDB_G0280249, DDB_G0280437, DDB_G0284065, DDB_G0284167, DDB_G0289033, DDB_G0293786, dlpA, dlpB,
dlpC, dnmA, dscA-1, dscA-2, dtfA, dwwA, dymA, eb1, enlA, epnA, forA, forE, forH, fttB, gapA, gmfA, gskA, gxcT, hbx4, hd, hspc300, icpA, ino1, kif12, lmpA,
lvsA, mhcA, mhkA, mhkB, mhkC, mhkD, mlcE, mlcR, mlkA, mtaA, napA, ndrC, pakA, pakB, pakC, pats1, paxB, phdA, phg2, piaA, pirA, pkbA, ppk1, proA, proB,
psmC1, pten, rac1A, rac1B, rac1C, racA, racC, racE, racF1, racF2, racG, racH, racL, racM, racN, racO, racQ, rapA, rapC, rasB, rasC, rasD, rasG, rasS, rasU,
rasV, rasW, rasX, rasY, rasZ, rdiA, rgaA, rps6, rsmA, rsmB, sadA, scrA, sepA, sodC, spkA-1, spkA-2, sun2, talA, vinA, vwkA, zizB
